Set: BL6417 (BCR)
Species: Homo sapiens
Database: Harmonizome dataset NURSA Protein Complexes
Set type: protein complex
Association: protein-protein complex associations by identification of protein in complex recovered using IP-MS
Measurement: protein complex by immuno-precipitation followed by mass spectrometry

Genes (116):
NUCLEOLIN, RFC4, PCBP2, CALML5, RPS3, ACTG2, NPM1, HSPA8, HNRNPK, PHGDH, RBBP4, MID1IP1, HSPA1A, TUBA1C, ACACA, DCD, HNRNPU, ARL1, ACTG1, GATAD2B, HSPA1L, API5, TUBB, GTF2I, CCT8,
MYH9, FLNA, DLAT, TUBB2A, KARS1, PCBP1, NUMA1, TUBA4A, TPR, ACTB, ENO1, PRDX1, TOP2B, MAP4K4, GAR1, EEF1A1, MKI67, GAPDH, EEF1A2, RARS1, EEF1E1, ABCF2, CCAR2, CGN, RAB1B,
SAR1A, DDB1, RUVBL2, CCT4, EEF1G, TARDBP, JUP, BCR, EPRS1, POLR2E, MTREX, PFKP, MAD1L1, LARS1, TUBA3E, HSPA1B, DDX19B, ELAVL1, NDRG1, WNK1, DDX5, RPS4X, CUL2, SFPQ, TUBB6,
TRIM21, VIM, ABR, XRCC6, HSP90AB1, HSPA2, SAR1B, PTBP1, PARP1, RUVBL1, TRIM28, DSP, SMARCE1, EIF4A1, TUBB4B, RACGAP1, RFC5, RAB14, GCN1, NAT10, RPLP2, FHL3, RFC2, DDX39A, PCMT1,
SEPTIN2, MARS1, YWHAG, TOP2A, HSPA6, HRNR, EIF4A3, HSP90AA1, HSPA5, HSPB1, DSG1, RPL7, RPL11, CLTCL1, TOM1, LMNA
